cell chemotaxis involved in Malpighian tubule morphogenesis
Drosophila melanogaster, Gene Ontology annotations

The directed movement of the outgrowing Malpighian tubule guided by specific chemical cues/signals. Movement may be towards a guidance cue (positive chemotaxis) or away from it (negative chemotaxis). Guidance contributes to the final positioning of the tubule.

Identifier: GO:0061352
Parent terms: is a cell chemotaxis; is a cell rearrangement involved in Malpighian tubule morphogenesis
Aspect: biological process
Evidence codes: IMP mutant phenotype

Genes annotated directly (1):
- dpp (decapentaplegic): involved in, IMP PMID:20708591
